ectopic cleavage furrows early emb WBPhenotype:0001132
Caenorhabditis elegans, WormEnrichr library RNAi Phenotypes WormBase 2018

Set type: genes associated with a phenotype

Genes (59):
air-1 ben-1 cdc-48.1 cdc-48.2 cdl-1 cin-4 cogc-6 cyb-3 cyk-4 dao-5 dli-1 dut-1 eif-4A3 F33D11.10 ify-1 K08E5.1 knl-2 lig-1 lrr-1 mbk-2 mcm-5 mcm-6 mel-28 mfap-1 mix-1
ndc-80 npp-9 pcn-1 pid-3 pold-1 pri-1 pri-2 ptr-2 ran-3 rfc-1 rfc-3 rfc-4 rga-3 rga-4 rnr-1 rpa-1 rpb-11 rpn-9 rsa-1 sds-22 smc-4 spd-2 spd-5 spt-16 T04A8.7
T24C4.5 tac-1 tbb-1 tbb-2 tbg-1 top-2 vrk-1 ZK1127.5 zyg-9
